Organism: Homo sapiens
Source: Enrichr library Rummagene signatures
Set type: gene sets mined from supplementary tables of open-access papers
Resource: https://rummagene.com/

Labelled down (1156):
AADAC, AARSD1, ABAT, ABCC2, ABCC3, ABCC4, ABCE1, ABCF2, ABCF2-H2BK1, ACOT7, ACOX2, ACP7, ACSL4, ACTL6A, ADCY3, ADORA1, ADORA2B, ADSL, AEN, AFAP1, AGPAT5, AGR2, AHR, AIMP2, AK2,
AK4, AK4P3, AKR1B10, AKR1B15, ALDH1A1, ALG8, ALYREF, AMD1, AMIGO2, AMN1, ANAPC11, ANAPC7, ANKRD1, ANKRD2, ANKRD22, ANLN, ANO1, ANP32A, ANP32B, ANP32CP, ANP32E, ANXA1, ANXA10, ANXA3, AOX1,
AP2S1, APOO, AREG, ARHGAP11A, ARHGAP19, ARL14, ARNT2, ARSB, ASF1B, ASPH, ASPM, ATAD2, ATAD3A, ATAD3B, ATAD3C, ATF5, ATL2, ATP5MC1, ATP5ME, ATP5PD, AURKA, AURKB, AXL, BAG2, BARD1,
BCCIP, BCL2L12, BCS1L, BHLHE40, BHLHE41, BICD1, BIK, BIRC5, BLM, BMAL2, BMP6, BOLA3, BOP1, BORA, BPIFA1, BRCA1, BRI3BP, BRIX1, BUB1, BUB1B, BUB3, BZW1, C1QBP, C1QTNF1, CA2,
CA9, CAD, CAMKK1, CAPN8, CARD10, CARS2, CASK, CAV1, CAV2, CAVIN3, CCDC34, CCDC85B, CCDC86, CCNA2, CCNB1, CCNB2, CCND1, CCNF, CCNYL1, CCNYL2, CCNYL3, CCT2, CCT3, CCT4, CCT5,
CCT6A, CCT7, CD44, CD68, CDC20, CDC25A, CDC25B, CDC25C, CDC45, CDC6, CDC7, CDCA2, CDCA3, CDCA4, CDCA5, CDCA7, CDCA7L, CDCA8, CDIN1, CDK1, CDKN2A, CDKN2D, CDKN3, CDT1, CEACAM1,
CEACAM5, CEACAM6, CEACAM7, CENPA, CENPE, CENPF, CENPH, CENPI, CENPK, CENPL, CENPM, CENPN, CENPP, CENPQ, CENPU, CENPV, CENPW, CEP128, CEP55, CEP85, CFAP263, CGAS, CHAC2, CHAF1A, CHAF1B,
CHCHD3, CHD1L, CHD5, CHEK1, CHEK2, CHPT1, CHRNA5, CHST11, CIP2A, CIT, CKAP2, CKAP2L, CKAP5, CKLF, CKS1B, CKS2, CLCF1, CLN6, CLPP, CLSPN, CLTB, CMC2, CMSS1, COA7, COL4A2,
COL4A6, COMMD1, COPRS, COPS3, COPS6, COQ2, COQ3, COTL1, CPA4, CPNE2, CPNE7, CSE1L, CSGALNACT1, CST6, CSTA, CSTF2, CTNNAL1, CTPS1, CTSC, CTU2, CUEDC1, CUTA, CYC1, CYCS, DARS2,
DBF4, DCAF13, DCBLD2, DCLK1, DCPS, DCTPP1, DDAH1, DDIAS, DDX10, DDX11, DDX11L8, DDX12P, DDX21, DDX39A, DEFB1, DEPDC1, DEPDC1B, DHFR, DHFR2, DHRS9, DHTKD1, DIAPH3, DIO2, DKC1, DKK1,
DLGAP5, DLST, DNAAF5, DNAH14, DNAJC15, DNAJC9, DNMBP, DNMT1, DNPH1, DOCK10, DONSON, DPCD, DPP9, DPYD, DPYSL2, DRAP1, DRC8, DSCC1, DTD1, DTL, DTYMK, DUS3L, DUSP2, DUSP4, DUSP6,
DUSP7, DYNC2I2, E2F8, EBNA1BP2, ECE2, ECT2, EEF1D, EEF1E1, EEF2KMT, EFHD2, EFNB2, EGR1, EIF2B2, EIF2B3, EIF2S1, EIF3B, EIF3C, EIF3CL, EIF3J, EIF4A1, EIF4E, EIF4EBP1, EIF4G2, EIF5A, EIF5AL1,
ELK3, ELL2, ELOVL6, ELP4, EMC9, EME1, EMG1, EMP1, EMP3, ENO1, ENTR1, EPB41L2, EPHA2, EPHB2, EPHB6, ERCC6L, EREG, ERFE, ERO1A, ERRFI1, ESCO2, ESPL1, ETFB, ETHE1, ETV4,
ETV5, EXO1, EXOC6, EXOSC2, EXOSC8, EXOSC9, EZH2, F12, FAF1, FAH, FAM216A, FAM43A, FAM81A, FAM86B1, FAM86B2, FANCA, FANCD2, FANCI, FARSB, FBL, FBXL6, FBXO5, FEN1, FH, FJX1,
FKBP3, FKBP4, FKBP5, FLNA, FOCAD, FOSL1, FOXC1, FOXF2, FOXJ1, FOXM1, FRG1, FRMD6, FYB1, G2E3, GABPB1, GADD45GIP1, GAL, GART, GAS2L3, GCAT, GEMIN2, GEMIN4, GEMIN6, GGCT, GINS1,
GINS2, GINS3, GINS4, GLB1L2, GLRX3, GMDS, GMNN, GMPS, GNG4, GNPNAT1, GPAT2, GPATCH4, GPHN, GPSM2, GPX2, GRWD1, GSTO1, GSTO2, GTF3C6, GTSE1, H1-0, H1-10, H2AX, H2AZ1, HACD1,
HADH, HARS1, HAS3, HASPIN, HAT1, HAUS1, HAUS7, HAUS8, HDGFL3, HELLS, HGH1, HIGD1A, HIPK2, HIVEP3, HJURP, HMBS, HMGA1, HMGA2, HMGB1, HMGB2, HMGB3, HMGN2, HMMR, HNRNPA2B1, HNRNPAB,
HNRNPH1, HNRNPH3, HNRNPL, HNRNPM, HOMER3, HOXC11, HOXC13, HPCAL1, HPDL, HPGD, HPRT1, HS3ST1, HS6ST2, HSD3B1, HSD3B2, HSP90AA1, HSP90AA4P, HSPA8, HSPD1, HSPE1, HYLS1, HYPK, IARS1, ID1, IER5,
IER5L, IFRD2, IGF2, IGFBP2, IGFBP4, IGFBP6, IGFN1, IL1R2, ILF2, ILF3, IMMP1L, IMP4, INAFM2, INCENP, INHBA, INPP4B, INTS13, IPO11, IPO4, IPO5, IPO9, IQGAP3, IRAK1, IRS1, ITGA2,
ITGA3, ITGA6, ITGB3BP, ITGB5, ITGB6, JAG1, JPT1, KCNK2, KCTD1, KDM1A, KIAA0586, KIF11, KIF14, KIF15, KIF18A, KIF18B, KIF20A, KIF20B, KIF22, KIF23, KIF2C, KIF4A, KIF4B, KLC1, KLHL2,
KLK6, KLK9, KNL1, KNSTRN, KNTC1, KPNA2, KPNB1, KREMEN2, KRI1, KRT18, KRT6A, KRT6B, KRT6C, KRT7, KYNU, LAMA4, LAMC2, LAS1L, LAT2, LBR, LDHA, LDHB, LDLR, LDLRAD3, LETM1,
LGALS9, LGALS9B, LGALS9C, LIF, LIN9, LIPG, LMNB1, LMNB2, LPAR1, LPCAT2, LRP8, LRR1, LRRC40, LRRC59, LRRC8D, LSM3, LSM6, LTBP2, LYAR, LYRM1, MAD2L1, MAFF, MALL, MANSC4, MAP3K5,
MAP4K4, MAP7D3, MARCKSL1, MAT2A, MBNL1, MCM10, MCM2, MCM3, MCM5, MCM6, MCM7, MCM8, MCUB, ME2, ME3, MEIS2, MELK, MEMO1, MEST, MET, METAP1D, METRN, MFSD2A, MGAM, MICAL2,
MIS18A, MIX23, MKI67, MLKL, MMD, MNAT1, MND1, MNS1, MOCOS, MOK, MON1A, MORN2, MORN4, MPHOSPH6, MRPL1, MRPL11, MRPL12, MRPL18, MRPL20, MRPL21, MRPL24, MRPL3, MRPL37, MRPL38, MRPL39,
MRPL4, MRPL40, MRPL42, MRPL47, MRPL50, MRPL58, MRPS10, MRPS17, MRPS23, MRPS34, MRTO4, MSANTD3, MST1R, MT1X, MT2A, MTFP1, MTFR2, MTHFD1, MTHFD1L, MTHFD2, MYBL2, MYO18A, MZT1, MZT2A, MZT2B,
NAA10, NAA15, NAA20, NAA50, NASP, NCAPD2, NCAPD3, NCAPG, NCAPG2, NCAPH, NCAPH2, NCEH1, NDC1, NDC80, NDUFA12, NDUFAF2, NDUFAF4, NDUFAF8, NDUFB1, NDUFB3, NDUFC1, NDUFS6, NEIL3, NEK2, NETO2,
NF2, NGF, NINJ2, NMB, NME1, NOC2L, NOC3L, NOG, NOL11, NOLC1, NOP10, NOP16, NOP2, NOP56, NOP58, NPM1, NPM3, NR0B1, NRARP, NRGN, NRP1, NRP2, NSD2, NSMCE1, NTAN1,
NTHL1, NTMT1, NUAK1, NUCLEOLIN, NUDC, NUDT4, NUF2, NUP107, NUP155, NUP188, NUP205, NUP210, NUP35, NUP37, NUSAP1, OAS3, ODC1, ODF2, OGFRL1, OIP5, OLFML3, ORC1, ORC6, OSBPL3, P2RX5,
PA2G4, PACSIN3, PADI2, PAICS, PAK1IP1, PALD1, PAM16, PARP2, PARPBP, PARVB, PAXX, PBK, PCED1B, PCLAF, PCNA, PDAP1, PDCD2L, PDCD5, PDK3, PDLIM7, PDSS1, PEG10, PFAS, PFDN2, PFKP,
PFN1, PGAM1, PGAM4, PHB1, PHF19, PHGDH, PHLDA1, PHPT1, PIF1, PIGL, PIH1D1, PIMREG, PINX1, PITRM1, PITX1, PJA1, PKIB, PKMYT1, PKN1, PKP2, PLCXD2, PLEK2, PLK1, PLK4, PMEPA1,
PNO1, PNP, PNPT1, POC1A, PODXL, POLA1, POLA2, POLD1, POLD2, POLE2, POLE3, POLQ, POLR1B, POLR1G, POLR2D, POLR2G, POLR2L, POLR3G, POLR3K, POP1, POP5, POPDC3, PPA1, PPAN, PPAN-P2RY11,
PPARG, PPIF, PPIL1, PPM1G, PPP1R14B, PPP5C, PRC1, PRELID1, PRIM1, PRKCA, PRMT1, PRMT3, PRMT5, PRR11, PRR7, PRSS1, PRSS2, PRSS3, PRSS3P2, PSAT1, PSG1, PSG3, PSG4, PSG6, PSG7,
PSG8, PSG9, PSMA3, PSMA7, PSMB2, PSMC3, PSMC3IP, PSMD11, PSMD14, PSMD2, PSMG1, PSMG3, PSPH, PSRC1, PTBP1, PTGES3L-AARSD1, PTHLH, PTPRK, PTTG1, PTTG2, PTTG3P, PUS1, PUS7, PUSL1, PXMP2,
QTRT1, R3HDM1, RAB34, RABEPK, RACGAP1, RAD51AP1, RAD51C, RAD54B, RAD54L, RAI14, RALB, RAN, RANBP1, RANGAP1, RAP1GDS1, RASA1, RBBP8, RBL1, RECQL4, RELT, RFC2, RFC3, RFC4, RFC5, RGCC,
RGS20, RGS7, RIBC2, RMI1, RNASEH2A, RNASEH2B, RNF145, ROR1, RPF2, RPL36, RPL39L, RPP25, RPP30, RPP40, RPS24, RPS26, RPS26P11, RPS29, RPS6KA4, RRM1, RRM2, RRP1, RRP15, RRP1B, RRP36,
RRP9, RRS1, RUMY1, RUMY2, RUMY3, RUMY4, RUNX2, RUVBL1, RUVBL2, S100A2, S100A8, S100A9, SAAL1, SACK1A, SACK1D, SAE1, SAP30, SAPCD2, SASS6, SCLT1, SCLY, SCRIB, SDF2L1, SEC14L2, SEMA6B,
SERBP1, SERPINB6, SERPIND1, SERPINE2, SF3A3, SF3B3, SFR1, SFRP1, SGO1, SGO2, SH3BGRL3, SH3TC2, SHC3, SHCBP1, SIGMAR1, SIRPA, SIVA1, SKA2, SKA3, SLC18B1, SLC19A1, SLC20A1, SLC25A10, SLC25A13, SLC25A15,
SLC25A19, SLC25A32, SLC27A2, SLC43A3, SLC45A3, SLC48A1, SLC7A1, SLC7A11, SLC7A5, SLC9A7, SLCO1B1, SLCO1B3, SLCO1B7, SLIRP, SLX9, SMC2, SMC4, SMS, SNRNP25, SNRNP40, SNRPA1, SNRPB, SNRPC, SNRPD1, SNRPF,
SNRPG, SNRPGP15, SOCS3, SOX15, SOX9, SPA17, SPAG1, SPAG5, SPATS2L, SPC24, SPDL1, SPHK1, SPOCK1, SPRED1, SPRED2, SPRR1A, SPRR1B, SPRR3, SPRY2, SPRY4, SQOR, SRM, SRPRB, SRPX2, SRSF3,
SSBP1, SSRP1, SSX2IP, ST3GAL1, STAMBPL1, STC2, STEAP1, STEAP1B, STEAP2, STIP1, STK39, STMN1, STMN3, STRA6, SUPT16H, SURF2, SUV39H1, SUV39H2, TACC3, TAF1A, TANC2, TANGO6, TBC1D31, TBC1D4, TCOF1,
TCP1, TEDC1, TEDC2, TELO2, TEX2, TEX30, TFAM, TFAP4, TFDP1, TFDP3, TFF1, TFPI, TFPI2, TGFBI, TGFBR2, TGM2, THAP12, THBS1, THOP1, THSD4, TIAM1, TICRR, TIMM10, TIMM21, TIMM50,
TIMM8A, TIMM8B, TIMP4, TIPE1, TIPIN, TK1, TLCD3A, TLR6, TM4SF19, TM7SF3, TMA7, TMA7B, TMEM107, TMEM14A, TMEM156, TMEM158, TMEM171, TMEM209, TMEM38B, TMPO, TMPRSS4, TMSB4X, TNC, TNFAIP3, TNFRSF10A,
TNFRSF10B, TNFRSF10C, TNFRSF10D, TNFRSF11A, TNFRSF12A, TNFRSF18, TNS4, TOMM40, TOMM5, TONSL, TOP2A, TOX2, TPI1, TPM3, TPRKB, TPX2, TRA2B, TRAIP, TRAP1, TRAPPC2L, TRIB2, TRIM14, TRIM59, TRIP13, TROAP,
TSR1, TTC27, TTC4, TTF2, TTK, TTL, TTLL12, TUBA1B, TUBA1C, TUBA4A, TUBB3, TUBB4B, TUBG1, TUBGCP3, TXLNG, TXN, TXNDC17, TXNDC5, TYMS, UACA, UBA2, UBALD2, UBASH3B, UBE2C, UBE2E3,
UBE2G2, UBE2N, UBE2NL, UBE2S, UBE2T, UCHL1, UCHL3, UCHL5, UCK2, UGDH, UHRF1, UPP1, UQCC2, UQCC3, URB2, USP1, USP10, UTP11, UTP20, UTP4, VAMP7, VANGL1, VDAC1, VDR, VEGFC,
VEZF1, VGF, VRK1, WARS1, WDFY2, WDHD1, WDR3, WDR4, WDR43, WDR62, WDR74, WDR75, WDR76, WDR77, WFDC3, WNK2, WNT7A, WRAP53, XDH, XRCC2, XRCC3, XRCC4, XRCC5, XTBD1, YARS1,
YWHAE, ZNF551, ZNF787, ZNRD2, ZWILCH, ZWINT

Gene set: PMC7714959-Table 1.xlsx-GSE153183 Down-Gene
Study: PMC7714959, GSE153183
